Gene set: visceral muscle development (GO:0007522)
Species: Drosophila melanogaster
Database: FlyEnrichr library GO Biological Process GeneRIF
Set type: genes linked to the term through PubMed papers that mention both

Genes (12):
Alk, C3G, eya, hkb, HLH54F, jeb, lmd, mib2, pyr, ths, tin, Vrp1
